Organism: Homo sapiens
Source: GenCC gene-disease validity submissions

Genes (1):
- MAPT (microtubule associated protein tau): moderate (autosomal recessive, Genomics England PanelApp); limited (autosomal recessive, Labcorp Genetics (formerly Invitae)) PMID:11220749 PMID:11906000

Disease: progressive supranuclear palsy-parkinsonism syndrome
Identifier: MONDO:0009839
